Gene set: intracellular organelle (part 2 of 4)
Species: Homo sapiens
Database: Harmonizome dataset LOCATE Predicted Protein Localization Annotations
Description: Organized structure of distinctive morphology and function, occurring within the cell. Includes the nucleus, mitochondria, plastids, vacuoles, vesicles, ribosomes and the cytoskeleton. Excludes the plasma membrane. (Gene Ontology, GO_0043229)
Link: http://locate.imb.uq.edu.au/searchpages/HumanGO:0043229.shtml
Set type: cellular component
Association: protein-cellular component associations by sequence similarity to localization sequences
Measurement: association by computational motif search

Genes, continued:
SLC39A1, SHC4, ARHGAP24, RGCC, LOC391405, ADO, LINC01128, LARP1B, RPL13P12, FOSL1, H3Y2, NSMAF, RPS3AP20, FBXO42, ADCY2, BCL11A, ARLN, LINC00239, RPS7P3, SLC40A1, CDK4, FLNA, NALF1, LRRC14B, ENOPH1,
EXTL2, CLPB, ADGRA1, PCSK6, EOLA1, LOC400655, FRMPD4, FAM168A, MFF, ADAMTSL4, PSME2, FAM90A14, KRT74, SIRPB1, SLC30A1, LINC00474, NDOR1, LYPLA2, MBD3, KRT126P, SLX9P1, FAT1, KRT20, RPL21P131, SKIDA1,
C11orf58, IL4I1, ACSM2B, NECAB1, HTR3D, MNMIP1, ABCA8, PCED1CP, ODAD1, LOC644554, HEXA, CDC20, ABCA13, KDM5B, B3GNT5, AGL, LEUTX, ATPAF2, PAGE4, GNG13, DLX1, DIO1, ISL1, SORBS1, HCFC1R1,
IFNAR2, PGK2, ROGDI, KLF2, DNMT3B, RPS14, MTDH, CTSE, PXDN, INF2, CMBL, IRX2-DT, C16orf54, IGSF10, SLC1A2, PCP4L1, CXXC1, ACBD5, ADA2, OTX2, LOC142937, C11orf42, FASN, POU5F1P3, DICER1,
IQCJ-SCHIP1, ARHGEF3, RPL6P19, MARCHF10, ANO6, ATP6V0D2, EPB41L5, FSHR, RPS18P12, ISM2, DNAH11, ACSF2, ITPRID1, NDUFS4, RNPEP, KLHL29, PIGU, RNF44, RNF181, TEKTL1, IFT74, PRDX2, NHERF2, SNX9, HOXC8,
MRPS35, LOC390876, RDH16, LETR1, COXFA4, LONRF3, SDHAP1, SCART1, C10orf90, LHFPL3, ERGIC1, EVA1C, SOX11, RBMY1B, ARMCX1, BLNK, PRPF3, LHPP, SMPD2, DLX5, MAP2K5, RPP21, CBX7, CABP4, LOC647208,
GTF2H2, BAZ2A, PAQR9, EEF1A1, BBS1, FAM156A, AVIL, DNASE1L2, ARHGAP15, GNA12, FAM27B, SLC27A2, PARP8, C8orf58, SPAM1, NAGA, NTMT2, C19orf53, BACE1, CREBBP, ASB4, ECEL1P2, GALNT15, GOLGA6L9, TLCD3A,
CNNM4, CCNYL3, CEP55, PNPLA6, PDS5A, CRACD, CLPTM1L, ATP4B, CCDC177, PRDM7, GAREM2, LRMDA, PDE6G, FAM209B, EPS8L3, ANKRD65, PITPNM3, MORF4, KDM4C, CHCHD6, LOC441241, C1orf185, MRPL36, CPO, CYC1,
CACUL1, MRTFA, ELFN1, CDT1, GPC6, FOXS1, RBM38, AP4E1, SFR1, BTLA, IQSEC3, GAGE8, PDZK1IP1, ATP1B3, RPL7AP30, PEX2, KPTN, NPIPA1, HSP90B3P, FER1L5, GART, CHST15, DCTPP1, QSER1, CA12,
LPA, CCDC7, PRICKLE4, FBXO43, ADSL, C16orf78, ADGRA3, PDZRN4, R3HDM4, MRPS2, MYO9B, PPP1R27, IDUA, LINC00472, FAAP100, LOC113230, BARD1, CPSF4L, SOS2, PRR5-ARHGAP8, DPT, NFE2, DAB1, LGMN, MARCHF7,
ANAPC1, EGR3, KIR3DL3, LENG1, MYT1, GNAT3, ECPAS, GPR143, PPP4R1, PROSER3, RPS15A, RASEF, GIMAP7, KNOP1, CILK1, PDE5A, NIBAN3, CCDC71, LOC729316, AFTPH, DDX31, MOCOS, MSX2, LRRC19, SEC23IP,
HDAC11, POU4F3, CD207, IRS2, PNMA5, ALKBH1, FAM20B, HNRNPA3P5, KAT2A, MTCL1, HHEX, EAF2, MYF6, KHSRP, RPS16P1, PUSL1, MPP3, ALB, MCM2, PRKRIP1, COQ2, GOLGA6L1, E2F5, CAPRIN2, LRRN3,
NPHP4, KHDC1, PGBD1, KCTD18, FAM231D, CEBPG, KIF23, FES, CES5A, ANKK1, OGDHL, NT5C3A, C9orf153, LOC642943, LILRA5, SLC4A11, GMPR, MRPL3, IMMP2L, MTNAP1, ENOSF1, DHX57, DUSP9, CAP2, SACS,
KICS2, FOXA1, CLEC14A, LINC00326, FGF5, RACGAP1, EIF4ENIF1, ITSN2, KDM1A, RASGEF1C, LGI2, GARIN4, NEFH, SERGEF, CFC1B, CRTC3, CDKN1B, MAFG, HADH, EEF1A1P12, GLI2, ARHGEF19, CHD5, POLR2E, ARHGEF16,
IRS4, BICRA, SCN3A, JMJD1C, NPTXR, HOXB8, KNDC1, CDH7, FAM27E2, ENOX2, BST1, SLC25A19, HYPK, FYCO1, CCDC92, PTX4, CASP7, RBM22, AASS, BOLL, FAM181B, HAUS8, ECE2, FLT3LG, RFPL2,
ECHDC3, PARP15, CHORDC1, LSM5, POMT2, RPTN, AGGF1, ACAD10, BCL2L10, SH3TC2, LMNTD2, NRBF2, LOC441528, ACSS3, SIRT6, RB1, EEF1E1, NSUN5, LCLAT1, ATM, OVOL1, RPS2P20, MAGEL2, NIPBL, RPS15AP11,
LOC644525, ALAD, RIPOR1, APCDD1, GREB1, EMC10, LINC01189, AP4M1, CDS1, MLYCD, SNRPB, DDX18, PMS2P12, DUX4L17, ACOX3, C6orf15, PAX1, PPP1R3E, ING1, MRPS22, RARA, ARSB, MOG, ARL2BP, CRIPT,
GLYATL1P4, KRT78, NLRX1, NAALADL2, LOC440864, RGS16, ELAVL1, GRIN2B, BLOC1S3, GRM7, FBXO41, COXFA4L3, EED, EIF3J-DT, ACOT11, GALNT12, DNAJC9, GLT8D1, KIF1C, BLOC1S1, LARP6, PI4K2B, AGAP11, MEGF6, COMMD3,
CHSY1, BTBD17, SERPINI1, CASC15, FBXW7, SBK1, DLG4, HEXIM2, SMCHD1, CCDC171, FBXO24, MAMLD1, HACD1, SERPINI2, RTN4, RNF208, SPEG, LETM2, RAP1BL, MYO6, GFM1, ERCC6, OLAH, C10orf88, IRX6,
LSP1, SH2D6, SPATA7, SERPINA9, PEX1, NR5A2, NME4, ESPL1, PLCG1, CASC2, MRPL45P2, EHMT2, SNAI2, KIF16B, CLEC4G, LINC02906, HNF1A, SH2D2A, LILRA4, DMKN, SNX21, FRMD1, AGER, CDK15, POLD2,
GYS2, GSTT2B, PTS, DEFT1P, DCXR, ANXA5, ANAPC2, ANTXR2, MAPKBP1, CNTRL, GCH1, ARHGEF11, SPMIP11, SMPD1, CTU2, LIMD1, B3GALT2, P2RY11, SDK2, NUDT7, INTS6L, KXD1, CTAG2, ROBO4, CST11,
HMGN2P7, CBX2, PDF, HNRNPA1P63, AFG1L, POLR3A, HM13, PLEKHM1P1, CCNYL2, PLEKHG6, GAS6, GRK5, ATP6V1B1, LOC441454, SLC25A22, LOC390937, EXOG, HMGN1P36, C1GALT1C1, QRICH2, CFTR, HSPA12A, HSF2, NCBP2, PPP1R15A,
RCAN1, DNAJC14, RMI2, FAM151B, ARHGAP4, PCNX4, FOXM1, CELF6, GRHL3, LINC00479, FAM3B, DUX4L6, PRSS16, GDA, SPACA3, CFAP47, LYPD1, NOTO, ARPC3, BEX3, DLEC1, ARHGEF25, SELENOI, SLC22A5, L3HYPDH,
LRCH4, CYP8B1, LOC646719, LINC01618, SAV1, MUSK, CDC123, MTARC1, ALDH2, ENGASE, ELK1, GOLGA8A, NEK6, UQCC6, LINC02897, PAX9, LRRK1, CTDSP1, B3GALT6, MED28, DCST1, DIO3OS, ATXN7, MTFR1, NUP107,
GALNT3, MRNIP, KRTAP5-1, RPL6, ITGA6, ARID4A, B4GALNT4, HPGDS, NCAPD3, ATG12, PLEKHB1, MCFD2, VIRMA, OVCA2, EMCN, MMRN2, SLCO4C1, RMDN3, ABCC10, SCRIB, ERVFRD-1, RGS2, NDUFA10, PPP2R3B, CDH10,
PTK2B, NACA, SLC6A9, LTB, BAIAP2, GAB1, LOC441956, GTPBP8, FRMPD2, POLR3C, IRF2BP2, CAV2, LDB3, SDR16C5, SEC24D, ADCY8, RASGRF2, NKRF, CSF1, RALBP1, FRMD6-AS1, MEF2C, ANKRD36, NDFIP1, LAMTOR1,
KLHL21, FHOD3, MPST, RPL15P11, PMAIP1, LOC644762, RPL23AP53, MGC15885, PPT1, AFM, PPIB, RSPH3, LOC388282, GUCA1A, GOSR1, ITIH3, SMIM10L2A, ALX1, PTGES3P3, NLGN1, RBM7, SEMA3D, ERO1B, MAGI1, A1BG,
DLK1, PDIA6, CARD8, PHF20, CLCN6, LRRC8E, PHOX2B, PPP1R12C, EXTL1, GLIS3, CETN2, CCDC62, DIPK1B, PDHB, CA5BP1, MCC, BSND, ACD, KIR2DL3, CCDC154, RNF166, DRGX, NOL8, PLXNB2, SDC3,
DHRS4, ARHGAP25, RPSAP20, PXMP4, CPAMD8, NDUFA3, BSCL2, SLC60A1, FAM227A, HSP90AA1, RABL6, CS, ERMARD, PAX4, PNMA2, IDNK, FSCN2, OLFML3, RTL5, SOCS2-AS1, CT45A1, DCAF12L2, MED6, NCCRP1, INTS13,
PGM5, TMEM131L, HSD17B10, GATD3, RAB12, GABRR3, ALG1, NFIA-AS1, NAB2, RHOXF2, PTBP3, FTSJ1, ANKRD34C, IRX4, LINC01104, IRF1, SCLY, ORC3, BCR, RPL26L1, ETAA1, RPS10P15, NAV2, IL18BP, MGAT5B,
C9orf152, PRIM2, ACACB, HDAC2, INO80B, ABHD17B, CCNB1IP1, DERL3, NPPB, OAT, RGS7BP, IPO13, FLT3, KRT14, PPRC1, SPATA31D3, PDZD11, AADACL3, ACP7, CYLC2, PAK1, ORAI2, SLC29A4P1, NDUFA7, FMN1,
NECAB3, PLAA, PFKP, INO80C, NRIP3, IRS3P, PFN3, SLC25A23, ARNT2, MOCS1, ITGB7, PRSS23, ABHD12, MKS1, SLAMF1, AP3M2, FATE1, CDH12, SGSM2, MRPL42, COBLL1, FAM86B2, FOLR2, DSG3, PIWIL1,
LINC00242, ATOH7, BFSP2, C11orf52, SECISBP2, RNF220, FOXD4L3, CAPN11, GPRIN2, MTMR7, SERP1, FSAF1, MTHFD2L, ATPAF1, NDUFB2, NACA4P, PARD6A, SH3BP5L, LETM1, FLJ22184, MAST4, CDS2, LOC646588, HDHD2, SKIC2,
DESI2, OLR1, FAM201A, SEPTIN8, CLIP4, CNTF, KIAA1549, NSRP1, MMD2, MICA, HOMER1, KCNH8, SLC39A12, DBT, MLH3, SCFV, EIF4EBP2, DNAJB2, CD248, FIGN, NFATC2IP, ITGB3BP, KRTAP10-9, CDIP1, DRC3,
DNAJB9, ARHGAP45, PCGF2, SNAP23, RNPC3, MOCS3, NOMO2, ATL3, CFAP119, LTAP1, KLHL17, SHISA6, LOC399715, MYL12B, ICMT-DT, SKA3, SLC28A1, CDK20, COL6A4P1, ITGB1BP2, PWWP2B, FMNL2, LEF1, KMT2C, BRINP1,
B3GALT4, GSTM5, ASCL3, PPP5C, FOXO4, MAGED1, ATP5F1B, ARL15, HIBCH, POU5F1P4, SI, INTS11, GATA1, COQ6, SLC25A36, FHDC1, ARB2A, FOXQ1, FRRS1L, KIF27, HMX3, NSUN2, KCTD2, RBM46, MYCL,
RECQL4, APOBEC3H, RYR3, APBA2, METTL4, RPL10P12, FOXN3, ABRAXAS1, GLRX2, DCPH1, DDRGK1, CHI3L2, RPL37, MGC39545, MRPL2, GANAB, NOXRED1, GARIN5A, PSMA4, KRTCAP3, HAUS6, CCNJL, COX7A2L, MCUR1, FGF20,
FAM90A9, LRRC42, MASP2, NOC2L, SLC9A8, SLC35F5, MYH1, EBLN2, ASL, RGPD4, FGFR2, PLCB2, EHBP1L1, NAT16, CDKL5, MARCHF4, C2orf81, NMS, BICD2, ANTXRL, C1orf216, PPP4R4, CES3, SOCS6, DGCR2,
FGD5, MARK2, CHCHD3, MED20, FOXG1, GPSM2, MATN4, SEL1L2, CFAP73, CEBPB, CERS6, BIRC6, LOC646767, MTMR2, IP6K3, PPIE, CITED1, TEX44, JAG2, SAFB2, MIEF1, LRRC45, ENPP7, PRH2, CNOT1,
FBXO31, OTX1, LNX1, RBM19, ABLIM1, BPHL, FAM86FP, SENP3, CLIP1, NGEF, PTGR1, IQCN, PIWIL4, MNT, TEKTIP1, DEPDC5, GSTM4, SMCO4P1, LY9, FKBP15, PSMC3IP, CDK2AP2P3, DENND5B, AKAP12, BAALC,
RGMB, SCAND1, LOC340113, CHST9, BEND6, MICALL2, REEP5, PIP4K2B, MITF, HMMR, MGA, SLC35E4, MLKL, CATSPERG, PDP1, CAMSAP2, CHD1L, MFSD6L, MSL3, MNX1, NKAP, RPL23, RPL6P1, BET1L, MTMR6,
PCM1, RILP, EPS8, MMP24, RNF20, FOXD4L6, LINC00208, PLRG1, BMP2KL, NBPF11, PPP1R9B, VPS35L, MRPL19, CALN1, C12orf56, CCDC180, LOC441239, RHPN2, ERF, GOLGA1, KLHL3, RFX4, NPW, AKR1C4, POLR2J,
MGAT4D, CKMT1A, GPATCH1, PLA2G4D, ITGB5, PRPF39, MACROD1, ISG20L2, DBN1, SNX5, ONECUT3, LANCL2, RBM39, CENPT, MAP9, RUNDC3B, MLF2, SERTAD3, CENPV, ARL5A, RGL2, ACAP3, FMNL3, AEN, MARVELD2,
KCTD13, SCAP, DNAH14, MED19, GPR137, CATSPER2, GATA2, PSMB7, COL9A2, MTRR, HSPA9, LTF, MESP1, LINC01144, HAUS5, SAMD10, IGFLR1, AFDN, CCHCR1, LMO1, RPL9, BDNF, PIK3CD, ABCA9, AURKA,
CDY2B, ARID3A, ADIG, LGALS3, PI4K2A, ABHD17AP3, CLPX, AGO1, H3P16, PIGW, ALKBH2, PSG9, POLR1D, ABCE1, CAMSAP1, NPIPB3, KIR2DS2, CCDC125, FSTL4, COL13A1, ANO4, LIN28B, NVL, GAL3ST1, DHX37,
H1-2, PLIN5, GPR162, SH3TC1, PILRA, MAN2B1, C18orf54, KIT, EFR3A, RNF41, AUNIP, MAD2L1, ARFGAP2, ARX, ARHGAP42, KIR2DS1, CERS1, MYL9, JMJD6, CENPN, HLA-DRB5, IGDCC4, SOX17, LOC400099, SLC35A1,
HNRNPH1, ATG14, SHMT2, RPS16, C9orf85, COL4A4, PDE12, RSL24D1P11, NETO2, ARSF, LINC01465, ADI1, FANCC, DAB2IP, GPI, CHST2, PTGFRN, ZFHX3, HES1, OR52B6, CYP1A2, MAP1S, SLC17A9, GGNBP2, CD300LF,
ATG13, CACNA1D, HNRNPCL1, RNASEH1, SMAP1, CEP85L, TESMIN, PLEKHO2, PRR5, RYBP, MNDA, LMO4, RPSAP12, CASQ2, LINC00960, NSMCE3, PRPF40B, P3H1, PHF14, SELENOT, ANKRD35, OSBPL5, GPC1, KIR2DL1, SCAMP4,
CABLES2, PLD5, ACOT8, BTBD7P1, ARL10, CSRP1, GAS6-AS1, COL5A2, PNPLA1, HOXB3, KYAT1, RNF169, CYB5A, KIAA1191, BANK1, DCDC2, CHCHD2, RBMY1D, BNC2, MYLIP, IDH3A, RITA1, C8G, BCAN, FAM193B,
CTSD, METTL14, PALB2, KIF14, RPS26P31, FLJ31945, ANK1, SNORC, ITPR1, AADAC, IFNLR1, SPANXA2-OT1, ADAT1, CAPZB, PRLR, LIAT1, MAEA, FBXL19, GSTA3, ABI1, LINC00328, GNGT2, C6orf132, PSPC1, LRRTM2,
MRPL34, ABTB1, PTPN7, C8orf48, NIPSNAP1, ERGIC2, SERPINF1, LOC102724631, GALNT2, PRMT1, APOBR, RMP64, ATG16L1, BTBD18, NOSIP, ASPM, MSLN, OGFRP1, ATP2C1, CD8B, SLC4A4, LIPJ, CAMK2B, ABI3BP, MLPH,
FARP1, RSAD1, KIAA0319L, ELF1, C6orf141, CNP, METTL9, HLA-DOA, GPR35, APOL1, DEPDC1B, IL32, DHX34, KRT71, PROB1, FUT9, CKMT2, HECW1, PCDHB13, B3GNT2, LINC00575, GPRIN3, HIRA, OXA1L, IL31RA,
LYSMD4, SBF2, TSBP1, SOX4, ERI3, SLC25A30, SLC25A16, CIRSR, MMP28, LOC389906, PRR13P1, DDOST, CLCA4, AURKC, DOCK7, RNF113A, CUL9, EPX, PMS2, ALG9, PECR, CYP2W1, LOC727919, SESN1, RPAIN,
CRY2, POLG2, OAF, COLEC12, PROM1, MBD3L5, RPUSD2, AFF2, PLXDC2, CEP104, KLF4, LLPH, FAM222A, LINC00313, SMS, PURA, CDC42EP2, OASL, H2AZ1, MAP1LC3B2, CAVIN4, ARFGAP1, KIF21B, NRDE2, CLIC6,
LIG1, COPS6, ABTB2, EXOC3L4, DDX53, LOC644357, SPAG5, CYP3A43, PNPLA7, DYNC1I2, ME3, HEXIM1, SEPTIN5, SMC3, HCG4, DNAAF3, LOC400879, NCAPG2, RPLP1P12, GIMAP8, PLEKHG3, FOXC2, CALU, FAM216A, BNIPL,
C3orf38, ATP8A1, HEXB, HSCB, DGKK, PEX3, P4HTM, KDM5A, ANKRD13C, PRKY, LPCAT4, NTRK3, FADD, HTATSF1, CCND1, LINC00971, PARD3, LINC00303, SDHAF1, SLC25A18, DEFB109B, EVC, ECI2, FBXO40, LINC00485,
MTO1, PSG3, MLH1, AGPAT2, HMGB3, AFG2A, LURAP1L, SLC22A31, MAJIN, MUS81, S100A16, SLC35B1, H2AC7, ALDOC, LGALS4, RERG, HSD17B4, POC1A, SLC11A2, LHX8, GTF2IRD2, ACP2, B3GALT1, LAS1L, EEF1DP5,
NELFCD, H2AX, MRGPRG, PLCL2, LPXN, NBPF22P, HCG4B, ATP9A, MCM10, INTS9, ATP2B1, ESPNP, FKBP8, COLCA1, PSMB2, FAM90A5, NHSL1, KMT2D, MPLKIP, ADCK2, PXDC1, LOC646482, KNCN, REEP3, NMRK1,
GATAD2A, KRT72, ARV1, QTGAL, MYCT1, SCUBE2, ABCB5, IL24, LDOC1, ESCO2, ARMCX2, PASK, RPL32P36, ANKRD16, ABHD8, CDC20B, FRMD4B, CIMIP7, MOK, DNAJC28, AJUBA, SH3BP4, RASL10B, H2BW1, AP5M1,
BROX, DHRS9, DSCAML1, CLTA, CD99, ADPRS, FCAR, RTL8A, CCDC88C, PARP4, RPLP0P9, R3HCC1, SPEF2, PHACTR1, RNFT1, LOC642776, LOC644717, PABPC1L, PPP2R2B, PRSS56, OGDH, SHPRH, FOXD4, PGGHG, HIVEP3,
SEPTIN1, DUSP10, ELMOD3, SMOC2, DLG2, SIK1, ABCD2, MUC6, RBM3, ANKFN1, EPB41L1, CRYZ, PREB, MREG, FAM90A8, CIDEB, GOLM1, SAMD11, CES4A, RGS6, CRB3, ASXL3, MAIP1, LAMTOR5, RANBP10,
C16orf89, ELAVL2, DOK7, RTL10, DNAJC21, BRD8, POLR1E, FOXE1, CCER1, CSNK1D, ERCC8, OLFM3, CTSC, APC2, MAPT, ACOX2, MESD, KLF16, HAP1, CBX8, NBPF7P, GLYATL2, BARHL2, GASK1B, KRT77,
GFOD2, LOC401052, PYCARD, PAGE1, DDR1, KIAA0513, FRAT1, CRIP1, COMMD10, MCF2L, NRAS, MIR1915HG, MTSS2, RAD51C, LMF2, LINC00664, H1-3, MARK3, CTDSPL2, PIK3R2, HMGN2P46, ADIRF, MAPK8IP1, OXCT1, LOC400958,
EFCAB11, KCTD10, GPAM, KIAA0753, PRB4, POFUT1, LOC391746, RPL27A, HEY2, METAP1, ACSL5, ANKLE2, PTCHD3P1, CENPQ, CARD11, RRP15, CHAT, HYAL4, PDGFA, LUZP1, HEY1, RASGRF1, LCN15, PSMB10, GAD2,
CD4, CTSA, PIK3C2B, PCCA, MTCL2, PSMA2, SLC43A2, POGLUT3, RPLP2P3, LELP1, SEC11A, CMTR2, RSBN1, LOC199882, CSPG5, HEATR5A, LTBP1, ARMC1, GIT2, EPAS1, NPM1P32, LMAN2, EIF2AK2, PGS1, DLG3,
RPL6P20, LINC02817, FDX2, ACTN4, CDX2, AMPD3, BRCC3, AQP6, CPNE7, MTA2, LOC727799, ERAL1, PKIB, NDC80, C6orf58, LOC151760, FERD3L, SEPSECS, IKBKG, RPP38, CDC25C, C1orf226, PAX3, ACTR3C, ARL1,
PHF1, RUFY4, INPP5J, DNAAF1, PAX7, CCDC97, MGMT, ERCC1, NSMF, MAGEA8, SIRPA, COL8A1, DCAF4L2, RPS6KA2, HMGB4, CEMP1, PHETA2, DUSP26, NRIP1, PITX2, PDCD6, PRKACB, NBPF6, SBNO1, LHFPL1,
COL25A1, OSCP1, NDUFA5, DDX56, LHX6, ARID2, SLC25A53, DPEP3, PURB, C4orf50, CSGALNACT1, SEPTIN7P2, GYPC, AGPS, RBMX, AHCY, RHOD, RYR1, NUP155, ANKRD20A3P, LOC441666, RP1L1, LOC649294, NCEH1, FAM90A22,
JRK, DLEU7, ATP8B2, SLC12A8, CD2BP2, MYCBP2, APBA3, RNF212, APBB1, TENT5B, HR, NEUROD4, HLA-B, ADAM32, FOXN1, AP2A2, LIMS1, RNF114, ATF6, RPL26P32, C14orf119, LRRC8D, LOC728877, IL13RA1, LOC642361,
ETV5, ESR1, C7orf57, BRD2, FSIP2, SMARCA4, ANKRD40CL, RBMX2, CFAP74, RFPL1, KIR2DL4, PINX1, CRYBB1, SMTN, ANXA3, HNRNPDL, HIVEP2, NAXE, IMP4, CDK14, CILP2, RXRG, EPRS1, PROM2, PLCD3,
SAMD14, DOCK4, CYLC1, BNIP3L, SNRPE, SLC35E1, SNCA-AS1, RET, NOC4L, HNRNPL, FSTL5, PPFIBP1, ABCA15P, ATF7, AIDA, BRMS1L, CLSPN, IFI27L2, PDC, MGAM, HNRNPF, SPACA1, ABCC3, NEK10, FAM114A1,
KDSR, APOC3, SLC2A1, FRMPD3, IL34, NUDT18, IFITM2, PSMA5, MAPK14, KCNG1, NPHP1, JMJD1C-AS1, PRR23E, KIAA1328, RFX1, HNRNPA1P52, ISOC2, C19orf67, BDH2, GABRD, RBP4, FAM87B, NAA11, SNURF, LUZP2,
DUX4L15, SLC25A12, DPRX, NFIX, PVRIG, DENND1A, CTSH, SERPINB2, OTULINL, RBMY1HP, GLS2, CLUH, ABRA, PTPRU, MED30, SLC25A29, KCNIP3, FMNL1, NTMT1, PCDHGA11, LPIN3, LOC283710, PLPP1, PEX19, ROPN1L,
ARHGAP30, NSG2, SEPTIN6, ACADSB, CYFIP1, SAMD13, BEGAIN, SBDS, B3GAT3, RBFA, PRMT2IP, SARDH, ECH1, ARRDC1-AS1, SLC39A3, HCG18, FAM91A1, ERICH3, GPBP1L1, RNF123, CFAP77, AGXT2, PARP3, MKRN8P, CCDC12,
RMI1, ATP6V1G2, SMC1A, OPTC, CLASP1, ANKRD33B, C10orf143, PBXIP1, CCDC14, PGAM2, SMARCA2, PIK3C2G, CHST4, NCF1C, LOC646626, METRN, ANGPTL4, FAM90A10, COX7A2P2, CORO1B, CDK2AP1, DUSP8, HOXD9, FLJ39080, INSL6,
CISD2, PLK1, PAGR1, LGI1, EEF1G, APLP2, LIN28A, ACTR6, ATP5PO, NCOA2, SETDB1, KHDRBS1, LOC402175, VSIR, NXPH1, LOC646927, SNRPN, SERPINB9, LUC7L2, HECA, OTOL1, H2BC18, FAM221B, PHF5A, PRAMEF26,
HCFC1, LOC647983, OBSCN, FAM149A, PTPRD, DCAF16, CEP57L1, PAM, DDX55, H1-1, RIMS3, HELT, ARID4B, POM121L10P, IHO1, KIRREL2, AARS2, EEIG2, PRSS47P, PATL2, BTBD16, LOC646241, SLC37A2, AFG3L2, AHI1,
PLP2, GHDC, LRRC74B, PTP4A3, RANBP6, KRCC1, FLJ36848, BMAL1, ARSK, SCGB1C1, NOL12, HDAC10, H2BC21, COX6B1P3, PRICKLE1, ANKRD12, AGTPBP1, CCDC3, LINC00869, RGS9, GSS, KRAS, RAB3A, FBXO10, NDN,
NOS1AP, MSLNL, LRRC34, CPVL, IGF2BP3, NUP153, ATAD3B, PPP1R21, CRLS1, PNMA6B, FAN1, ENSA, GIMAP1, ENAM, LOC649133, KLHL30-AS1, NUP50, ESF1, BTNL2, GPR157, PCDH19, RC3H1, LINC00997, BCL7B, COX16,
ADPRH, SIK2, KIN, PDPN, SPATA6, CORO2B, MTHFD1L, RPS28P6, NFIL3, RAET1E, CWC15, FKBPL, ORMDL3, LINC02907, BEND3, FMO4, MTA1, PALM, HERC4, SLC1A1, ABHD14B, SF3A2, CCDC33, SF3B4, EAPP,
ELAPOR1, SCAF4, SAXO4, CNTNAP4, MICAL2, SEMA4G, ASIC4, BCRP1, CHIA, ATRAID, GID4, LRBA, DNASE2B, LINC00954, DIP2B, EYA2, DLGAP4, RADX, LOC441124, NME3, SLX1A, CCDC191, LOC653581, CPEB2-DT, CPNE8,
C11orf68, POMK, RASGRP3, PDE4DIP, KSR1, PRECSIT, SCN5A, CASS4, MYCLP1, BRI3BP, FAM107A, DYNLT1, SH2D5, EPHB6, SDF4, RANGRF, CXXC4, DMRTC1, BECN2, CHMP2A, MRPL49, SPANXN1, DOC2B, GPKOW, DDAH2,
MON2, MAPK8IP1P1, SLC25A24, NYNRIN, MAP3K7CL, MPZ, PPP1R3A, DKFZP451A211, IRF5, PPP1R16B, KLRG2, MYRIP, RNF113B, SLC67A1-AS, SARAF, CBY2, ATP6V0C, LHFPL6, POLR3K, GNAI1, SLX4, CAND1, CCDC183, CMPK2, CEP350,
PGAP3, PRR19, NPAS1, PERM1, POLR2M, HRCT1, KRT8, MEFV, CARD10, KIAA1958, DHRS7, AQP4, DHRS2, PHLDB2, PXN, SOWAHD, BTN3A1, FEZF2, RAB26, ARMCX6, MGAT4C, SLC38A10, CIB1, RAMAC, DPY19L2P4,
HS3ST5, DCAF12L1, FAM53A, RAD51D, SPATA31E2P, RANGAP1, HSD17B7P2, GEMIN2, NFIA, ASTN1, KRTDAP, CACNA1G, LOC642355, NELFE, POFUT3, MAGEB3, MUC12, C1orf210, LIPT2, PODN, C2CD4B, FOXI3, HMGB3P24, RAD54L, DHX30,
PABIR2, FAM74A3, PHKB, GUSBP3, PLEKHA1, EI24, GAGE1, RAVER1, IFI44, LGALS16, QSOX1, MED12, TOGARAM2, UQCC5, ATP1A4, GDNF, SPCS2, ADARB2, PHTF2, RRM2B, AIRE, POTEE, LOC442060, LINC01551, GLT8D2,
EEF1A1P5, GORAB, ZNG1E, EBF1, CWC22, MPIG6B, KDM3B, RPUSD3, PPARA, IL20, POLA2, PBLD, NDUFA9, ITIH2, LOC644584, LRRC20, OSR2, RIPPLY2, LRRC40, F5, PSMB6, HHIP, KIR2DL5A, REN, PACSIN3,
HLA-DQA2, CFAP58, SEMA4A, CIART, RAB17, COL21A1, SPDYA, DUSP3, ELP3, ROPN1, RFXAP, GPRIN1, ABLIM3, NFYB, PLIN2, CADPS2, CHMP4C, CYP7A1, SMIM11, POU3F1, DNAJC5G, SETD4, CPS1, CLMB, OBP2B,
B3GAT1, CERS5, PIF1, NFXL1, PPIAP19, C19orf47, MAGEC1, KLF3, SIRT4, FAM131A, CREB1, NOP56, CYP2C18, EIF3LP3, KANSL1-AS1, PRND, BAHD1, GLYR1, AQP3, HIPK2, INKA2, LINC02693, POTEI, PRMT2, MDM2,
IKBKE-AS1, CCDC102A, CCND2, CLYBL, PRRT1, NGLY1, CSTF2T, CEP170B, GALNT6, CCDC18, ALDH1A2, POU3F2, NSUN3, GOT1L1, NOL10, NAGPA, CIMAP1C, KANSL1, SH3YL1, SMG9, GRXCR2, NUTM1, LMOD2, GGTLC2, PPP2R2D,
RCSD1, FCGR1A, CKAP4, AZIN1, H2AC12, LAIR1, NTHL1, SLC30A3, CFAP141, RBM20, DLG5, NDUFV2, RPS6KC1, BRD4, OGFR, HMGA1, C9orf40, BANF2, APOC4, HNRNPUL1, FAM3C, NDST3, HS1BP3, DENND3, IPPK,
GTPBP1, LLGL1, RPL24, MANF, ELOVL5, EIF3H, LOC643441, C17orf100, EIF5, P2RX4, C1orf94, KPNA7, RPL7P46, MGAT4A, ATOH8, HMBS, LMO7, SLC27A5, PEAK3, MYOCD, CFAP61, CRISPLD2, LOC441907, FAM27E5, COL11A2,
EP300, NPM1, FGA, RPL10AP3, ACTMAP, FLAD1, LINC00615, SNRK, CCDC106, H2AZ2, RBM8A, MRPL35, SLC3A1, ALS2CL, BRCA1, MBOAT1, ADGRA2, PRDM1, LOC340268, FKBP9, SLC35H1, ANKRD54, FN3KRP, H2BC12L, IGSF9B,
ANO2, CDAN1, MAP3K12, LARGE2, DRC11L, LOC440330, NPAS4, BRPF1, ITIH4, SLC18A2, CBFB, FLT1, C3orf18, ASRGL1, PRDM4, GRHPR, H2BC5, SNHG29, CALHM4, FIRRM, ARL6IP6, NFATC3, MMP15, DLX2, IARS2,
LOC388553, HEBP2, SLC35B2, SLAMF7, DDIT4, LOC401957, CNOT3, RPS26P35, MIS12, RAD54B, MBD3L4, CIDEA, MZT2A, SLC25A41, DDX24, EOMES, REC8, ACP4, AP4S1, GEMIN4, GOT2, GRAMD1A, INPP5K, LOC644135, DDX11,
FA2H, AGAP7P, CCNB2, MED15, FNTA, EML6, PQBP1, LOC102725035, DHRS12, MIR1-1HG, C14orf39, LOC390705, RAD21, ACSBG2, PTPRT, DDX49, IQCH, MRPL41, BAZ1B, NCMAP, CLCN1, CD47, HELQ, PUF60, GYS1,
AMACR, KGD4, SERTAD4, BAGE, EBF2, FAXDC2, TMEM268, PGLS, RSL24D1, LINC00260, MRPL32, ARSA, DOK6, ATXN7L1, OSBPL10, LYST, GRM6, LOC393078, NAALADL1, RETREG1, RFX3, SHKBP1, CALR3, NBPF20, LINC01344,
GSTM1, MROH9, LOC285442, NUP37, SCO1, FBXL15, NDC1, RGS4, FLJ38894, SPATA31E1, H3C15, GPLD1, ACP3, TWNK, DRC8, B3GNT8, CROCCP3, DZIP1L, HNRNPA3, ARMC7, CHTOP, SCP2D1, CHCHD2P6, LTV1, WASHC5,
DHRS1, FAM234B, RASAL1, DPM3, ANP32BP1, NUCB2, EFNB2, CACNB3, ATP6V0D1, NDUFAB1, GEMIN8, GLIS2, ADCY10, GOLGA2P2Y, HEATR9, MTERF3, HMGCL, HES5, HNRNPD, SLCO1B3, FBXL18, RSU1, DDX17, MPZL2, MYOC,
RHBDD3, ABCA4, APBB1IP, NUDT1, DOCK5, NCSTN, FLJ20712, FAM53B, CAVIN2, ALPI, GPHRA, DPY19L2, COMMD9, MBNL3, SAMD12, RWDD2A, RPS21, C2orf72, FAM181A, RPL32P18, PEX26, EPOP, FAAH2, DAAM2, SFTPB,
LINC02898, CNPY2, GGT8P, SAE1, PPP4R3B, LZTS2, OTC, PAPLN, LSM10, PDHA1, GPAT3, RXFP2, FAM162A, C14orf93, CTDNEP1, APCDD1L, RRM2, MIDEAS, SPATA46, DIPK1A, SPATA31G1, CDK5RAP2, AP1S2, SPEN, CPXCR1,
DIP2C-AS1, BEAN1, CMTM5, NBPF4, CTSZ, COL4A1, LOC646976, KRT3, SIRPD, IFRD1, KRT2, IFT27, RBSN, IFI16, LOC286177, KEAP1, H2AC21, GLYCTK, MGAT4B, DPM1, CYP4F8, SATL1, OFCC1, RAB21, SLC27A3,
APOA1, RBM12B-AS1, CEP97, C2CD2, CIDEC, TSPOAP1, NUDT8, MAB21L2, C2orf78, DBNL, DHPS, FCRL5, PDGFRL, ING3, COMMD3-BMI1, HOXA3, KIR2DS4, SNTB2, SACK1C, LOC642335, PCNT, ITPKC, RBM42, DEPDC7, CDR2,
C11orf24, PPP2R3C, ACTA1, CCDC39, RPS9, E2F8, SLC13A4, CD86, SLC25A14, DAZAP1, LOC646012, COA4, C22orf39, SPDL1, ERG, LINC01545, HS6ST3, SCN7A, HNRNPA1L2, PCGF6, GLTPD2, GRIK2, PRR23B, MICU2, KCNC4,
RAB11FIP4, METAP2, CHST13, LOC645937, ADNP, CEP250, PDSS1, OSBPL11, FPGS, PCCB, SNRNP25, EFCAB9, HNRNPA1P7, CASKIN1, FURIN, ANXA7, FEZ2, CCDC120, ATAD1, ADCY5, KATNAL1, KLK15, LOC647323, NUPR1, COLGALT1,
CCDC74B, RCOR2, DIS3L, ATRNL1, RPS24, FREM2, ACADL, RETSAT, GATM, GLB1, LMAN1L, NFASC, LBX2, CBY1, ATF6B, GAL3ST4, CLDN12, KDM5D, FHIP2A, BCAP29, CYP2F1, MLIP, RDM1, ATAD5, JADE3,
SMG1, RNF213, ESR2, RGL3, SGCB, HHLA1, PATZ1, PGRMC1, EFCAB7, DMTF1, SLC30A5, AGPAT5, GAPDHS, PUS1, RPL23AP25, SP1, CYP2A6, RPS4X, GZMB, PSTK, SERPINC1, LCOR, CSRNP2, EPHX4, HSD17B13,
S100PBP, AGAP1, POMT1, FAM133B, ABTB3, HOXC9, HGF, FKBP7, MAGEA12, ALG1L1P, MRPS24, ITGA2B, MATK, PRPF38A, NPVF, RBMS3, BICDL2, SNRNP70, POLD4, GABARAPL1, HOXA10, H2AC6, HDAC1, PPP1R8, FGL1,
ALYREF, GOLGA7, POTEH, LOC150051, RPL28, LINC00452, CYP21A2, PVT1, BTAF1, KCNAB1, H2AP, HSP90AA5P, LOC286297, SLC35E2B, RGMA, PMF1, PMCHL2, DAOA, PPEF1, RPS2P31, ROCK1, ANXA10, BLVRB, CYP20A1, SLF2
